Tapirus terrestris: curated Gene Ontology annotations
Source: UniProt-GOA
Evidence codes: ISS sequence or structural similarity

extracellular exosome (cellular component, GO:0070062)
- APOE (Apolipoprotein E): located in, ISS

extracellular region (cellular component, GO:0005576)
- APOE: located in, ISS
- APOC2 (Apolipoprotein C-II): located in, ISS

extracellular vesicle (cellular component, GO:1903561)
- APOE: located in, ISS

mitochondrial inner membrane (cellular component, GO:0005743)
- MT-CYB (Cytochrome b): located in, ISS

multivesicular body, internal vesicle (cellular component, GO:0097487)
- APOE: located in, ISS

melanosome organization (biological process, GO:0032438)
- APOE: involved in, ISS
